# age related macular degeneration 9

Organism: Rattus norvegicus
Source: Rat Genome Database disease ontology annotations
Evidence codes: ISO sequence orthology

An age related macular degeneration conferred by variation in the C3 gene on chromosome 19p13.

Genes annotated directly (1):
- C3 (complement C3): ISO from CTD; ISO from OMIM; ISO from ClinVar PMID:11034390

Identifier: DOID:0110021
Synonyms: ARMD9
Parent terms: is a age related macular degeneration
